Gene signatures from one study
Organism: Homo sapiens
Source: MSigDB 2026.2.Hs, chemical and genetic perturbations
Publication: Schwab R et al., PMID 18026132

The B-MYB proto-oncogene is a transcription factor belonging to the MYB family that is frequently overexpressed or amplified in different types of human malignancies. While it is suspected that B-MYB plays a role in human cancer, there is still no direct evidence of its causative role. Looking for mutations of the B-MYB gene in human cell lines and primary cancer samples, we frequently isolated two nonsynonymous B-MYB polymorphic variants (rs2070235 and rs11556379). Compared to the wild-type protein, the B-MYB isoforms display altered conformation, impaired regulation of target genes and decreased antiapoptotic activity, suggesting that they are hypomorphic variants of the major allele. Importantly, the B-MYB polymorphisms are common; rs2070235 and rs11556379 are found, depending on the ethnic background, in 10-50% of human subjects. We postulated that, if B-MYB activity is important for transformation, the presence of common, hypomorphic variants might modify cancer risk. Indeed, the B-MYB polymorphisms are underrepresented in 419 cancer patients compared to 230 controls (odds ratio 0.53; (95%) confidence interval 0.385-0.755; P=0.001). This data imply that a large fraction of the human population is carrier of B-MYB alleles that might be associated with a reduced risk of developing neoplastic disease.

SCHWAB_TARGETS_OF_BMYB_POLYMORPHIC_VARIANTS_DN
Genes down-regulated in 293 cells (embryonic kidney) expressing polymorphic variants S427G (SNP ID=rs2070235) or I624M (SNP ID=rs11556379) of BMYB. Source: Table 2S: WT to ATG.
14 genes: VEGFC, CDK13, HDAC6, BCL3, CUL9, NR3C2, RASSF2, TAF7L, ELF3, PAFAH1B1, EVI5, NEK3, HOXB5, CDC14A

SCHWAB_TARGETS_OF_BMYB_POLYMORPHIC_VARIANTS_UP
Genes up-regulated in 293 cells (embryonic kidney) expressing polymorphic variants S427G (SNP ID=rs2070235) or I624M (SNP ID=rs11556379) of BMYB. Source: Table 2S: WT to ATG.
13 genes: ACVR1B, CCND1, CDC25A, CDKN2C, CENPF, CUL4B, CUX2, HIF3A, ING1, MDM2, NFATC3, RHOT2, RXRA
